Organism: Macaca mulatta
Source: Gene Ontology annotations
Aspect: biological process
Evidence codes: IEA electronic annotation

Genes annotated directly (2):
- PRKAA1 (protein kinase AMP-activated catalytic subunit alpha 1): involved in, IEA
- TEFM: involved in, IEA

GO term: positive regulation of mitochondrial transcription
Any process that activates or increases the frequency, rate or extent of transcription occurring in the mitochondrion.
Identifier: GO:1903109
Synonyms: positive regulation of transcription from mitochondrial promoter; up regulation of mitochondrial transcription; up regulation of transcription from mitochondrial promoter; up-regulation of mitochondrial transcription; up-regulation of transcription from mitochondrial promoter; upregulation of mitochondrial transcription
Parent terms: is a positive regulation of DNA-templated transcription; is a regulation of mitochondrial transcription
Regulates: positively regulates mitochondrial transcription
